microRNA set: endoderm development (GO:0007492)
Species: Mus musculus
Database: miEAA, GO Annotations indirect mature

microRNAs (94):
mmu-let-7b-5p, mmu-miR-106b-5p, mmu-miR-1195, mmu-miR-1199-5p, mmu-miR-122-5p, mmu-miR-125b-1-3p, mmu-miR-1264-3p, mmu-miR-1264-5p, mmu-miR-129-5p, mmu-miR-130b-3p, mmu-miR-133a-3p, mmu-miR-133b-3p, mmu-miR-136-5p, mmu-miR-139-5p, mmu-miR-140-3p, mmu-miR-140-5p, mmu-miR-146a-3p, mmu-miR-146a-5p, mmu-miR-146b-5p, mmu-miR-149-5p, mmu-miR-15a-5p, mmu-miR-17-5p, mmu-miR-181a-5p, mmu-miR-181b-5p, mmu-miR-1843a-5p,
mmu-miR-185-5p, mmu-miR-1892, mmu-miR-1894-5p, mmu-miR-18a-5p, mmu-miR-18b-5p, mmu-miR-190a-5p, mmu-miR-190b-5p, mmu-miR-1958, mmu-miR-1b-3p, mmu-miR-200c-3p, mmu-miR-20a-5p, mmu-miR-223-3p, mmu-miR-23b-3p, mmu-miR-23b-5p, mmu-miR-24-3p, mmu-miR-26a-5p, mmu-miR-27a-3p, mmu-miR-27b-3p, mmu-miR-29b-2-5p, mmu-miR-3089-5p, mmu-miR-30a-3p, mmu-miR-30a-5p, mmu-miR-30b-3p, mmu-miR-30c-1-3p, mmu-miR-30e-5p,
mmu-miR-324-3p, mmu-miR-325-3p, mmu-miR-329-3p, mmu-miR-338-5p, mmu-miR-340-5p, mmu-miR-3473a, mmu-miR-3473c, mmu-miR-34a-3p, mmu-miR-34a-5p, mmu-miR-34b-5p, mmu-miR-34c-5p, mmu-miR-362-3p, mmu-miR-380-3p, mmu-miR-425-5p, mmu-miR-448-5p, mmu-miR-450b-5p, mmu-miR-451a, mmu-miR-466f-3p, mmu-miR-466n-3p, mmu-miR-466q, mmu-miR-467f, mmu-miR-495-3p, mmu-miR-497b, mmu-miR-503-5p, mmu-miR-5110,
mmu-miR-5116, mmu-miR-5135, mmu-miR-541-5p, mmu-miR-546, mmu-miR-590-3p, mmu-miR-654-3p, mmu-miR-665-3p, mmu-miR-669c-3p, mmu-miR-669m-3p, mmu-miR-684, mmu-miR-690, mmu-miR-692, mmu-miR-741-3p, mmu-miR-758-3p, mmu-miR-7b-5p, mmu-miR-802-5p, mmu-miR-804, mmu-miR-882, mmu-miR-9-5p
